Organism: Saccharomyces cerevisiae S288C
Source: Saccharomyces Genome Database phenotype annotations

Genes whose perturbation gives this phenotype (1):
- CAR1 (arginase): unspecified, classical genetics PMID:14582193

Phenotype: utilization of nitrogen source: absent (arginine)
Parent terms: is a utilization of nitrogen source: absent
